PMC7299312-pgen.1008601.s013.xlsx-Down E P NUP Endo I EndoIV-Unnamed 5
Homo sapiens, Enrichr library Rummagene signatures

Study: PMC7299312
Set type: gene sets mined from supplementary tables of open-access papers
Resource: https://rummagene.com/

Labelled down (33):
ABCA9, AJUBA, CASP1, CCND1, CHODL, DNMBP, ETV5, FIGN, FRMD6, FZD7, GDF15, GREM1, LIMA1, MCM7, MCTP1, MMP16, PELI1, PLCB1, PTPRK, PYROXD2, SATB1, SGIP1, SIPA1L1, SMAD3, TCF4,
TENM4, TFAP2A, TRIB2, TSPYL2, WEE1, ZMAT3, ZNF483, ZNF711
